Organism: Homo sapiens
Source: Rat Genome Database disease ontology annotations
Evidence codes: IAGP association of genotype and phenotype

Genes annotated directly (1):
- TRIP4 (thyroid hormone receptor interactor 4): IAGP from OMIM; IAGP from ClinVar PMID:16199547; IAGP from ClinVar PMID:25741868; 1 more

Disease: Congenital Muscular Dystrophy, Davignon-Chauveau Type
Identifier: DOID:9006286
Synonyms: CONGENITAL MUSCULAR DYSTROPHY-RESPIRATORY FAILURE-SKIN ABNORMALITIES-JOINT HYPERLAXITY SYNDROME; Davignon-Chauveau type of congenital muscular dystrophy; MDCDC
Parent terms: is a congenital muscular dystrophy; is a limb-girdle muscular dystrophy
